# resistance to fluconazole

Organism: Schizosaccharomyces pombe
Source: PomBase single-locus phenotype annotations

An increased chemical resistance phenotype observed in the vegetative growth phase of the life cycle in which cells grow in the presence of a higher concentration of fluconazole than normal.

Genes whose perturbation gives this phenotype (6):
- cup1 (protein cup1): cup1+ (wild_type, Knockdown, cell growth assay) PMID:32908306
- hba1 (Ran GTPase-binding protein Hba1): hba1delta (deletion, cell growth assay) PMID:32908306
- upf1 (ATP-dependent RNA helicase Upf1): upf1delta (deletion, cell growth assay) PMID:41501458
- raf1 (CLRC ubiquitin ligase complex WD repeat subunit Raf1/Dos1): raf1+ (wild_type, Overexpression, cell growth assay) PMID:41501458
- phb2 (prohibitin Phb2): phb2delta (deletion, cell growth assay) PMID:30181366; phb2+ (wild_type, Overexpression, cell growth assay) PMID:30181366
- phb1 (prohibitin Phb1): phb1delta (deletion, cell growth assay) PMID:30181366

Identifier: FYPO:0007033
Synonyms: resistance to fluconazole during vegetative growth; resistant to fluconazole
Parent terms: is a increased resistance to chemical during vegetative growth
